# mitochondrial myopathy and ataxia

Organism: Mus musculus
Source: Alliance of Genome Resources disease annotations
Evidence codes: IEA electronic annotation

A mitochondrial DNA depletion syndrome characterized by cerebellar ataxia, congenital muscle involvement with histologic findings ranging from myopathic to dystrophic, and pigmentary retinopathy that has material basis in homozygous or compound heterozygous mutation in the MSTO1 gene on chromosome 1q22.

Associated genes (1):
- Msto1 (misato 1, mitochondrial distribution and morphology regulator): implicated via orthology, IEA based on MSTO1 (Hsa)

Identifier: DOID:0070750
Synonyms: mitochondrial myopathy-cerebellar ataxia-pigmentary retinopathy syndrome; MMYAT; MSTO1-related condition; MSTO1-related disorder
Parent terms: is a autosomal recessive disease; is a cerebellar ataxia; is a mitochondrial DNA depletion syndrome; is a mitochondrial myopathy
